Organism: Homo sapiens
Source: Enrichr library BioPlex 2017
Set type: proteins that physically interact with the named protein or belong to its complex
Resource: http://bioplex.hms.harvard.edu/

Genes (14):
- UBE2E3 (ubiquitin conjugating enzyme E2 E3)
- UBE2E1 (ubiquitin conjugating enzyme E2 E1)
- UBE2D3 (ubiquitin conjugating enzyme E2 D3)
- RBFOX1 (RNA binding fox-1 homolog 1)
- IGKC (immunoglobulin kappa constant)
- UBE2D2 (ubiquitin conjugating enzyme E2 D2)
- MINDY3 (MINDY lysine 48 deubiquitinase 3)
- S100A7 (S100 calcium binding protein A7)
- LCN2 (lipocalin 2)
- UBE2D4 (ubiquitin conjugating enzyme E2 D4)
- UBE2E2 (ubiquitin conjugating enzyme E2 E2)
- IVL (involucrin)
- HSPA8 (heat shock protein family A (Hsp70) member 8)
- SERPINB4 (serpin family B member 4)

Set: RNF25
